# stress fiber

Organism: Xenopus tropicalis
Source: Gene Ontology annotations
Aspect: cellular component
Evidence codes: IBA biological aspect of ancestor; IEA electronic annotation; ISS sequence or structural similarity

A contractile actin filament bundle that consists of short actin filaments with alternating polarity, cross-linked by alpha-actinin and possibly other actin bundling proteins, and with myosin present in a periodic distribution along the fiber.

Genes annotated directly (3):
- actn1 (actinin alpha 1): located in, ISS | is active in, IBA
- zyx (zyxin): located in, ISS | is active in, IBA
- fam107a (family with sequence similarity 107 member A): located in, IEA | is active in, IBA

Genes annotated directly: located in, IEA (6):
palld, afap1, dixdc1, evl, dst, dctn4

Genes annotated directly: is active in, IBA (14):
ablim1, ablim3, acta1, daam1, fblim1, fhl3, ldb3, limch1, lpp, myl9, pdlim1, pdlim3, pdlim4, pdlim5

Genes annotated directly: colocalizes with, IBA (4):
gas2l1, gas2l2, xirp1, xirp2

Identifier: GO:0001725
Synonyms: stress fibre
Parent terms: is a actomyosin; is a contractile actin filament bundle
